Set: e15 limb chirp seq lncRNA top 90 percent coincident peaks
Species: Homo sapiens
Database: Enrichr library Enrichr Users Contributed Lists 2020
Set type: gene lists contributed by users
Resource: https://maayanlab.cloud/Enrichr

Genes (40):
ADGRA1, BMP6, CABIN1, CAPN2, CRYBG3, CUX1, DISC1, EFCAB11, ERICH2, FBN1, FHDC1, FRMD4A, GRM8, HDAC2, IFT122, INPP5A, IQUB, ITGA11, ITPR1, JDP2, KCNN3, KLRG2, LRPPRC, LRRC3B, LRRK1,
MAGI2, MELTF, MIR296, NECAP1, PCNX3, PRKCQ, SLC2A8, SMAD2, STMND1, SVIL, TACR1, THRAP3, TMEM108, TRIM66, WDR38
